bubble DNA binding
Candida parapsilosis CDC317, Gene Ontology annotations

Binding to DNA segment that contains a bubble. A bubble occurs when DNA contains a region of unpaired, single-stranded DNA flanked on both sides by regions of paired, double-stranded DNA.

Identifier: GO:0000405
Parent terms: is a DNA secondary structure binding
Aspect: molecular function
Evidence codes: IEA electronic annotation

Genes annotated directly (2):
- CPAR2_700330 (ATP-dependent 3'-5' DNA helicase): enables, IEA
- RTF1 (Rtf1p): enables, IEA
